microRNA set: ATG5
Species: Homo sapiens
Database: miEAA, NPInter precursor

microRNAs (3):
- hsa-mir-194-2
- hsa-mir-24-1
- hsa-mir-30c-1
